# Small Lymph Nodes MP:0002217

Organism: Mus musculus
Source: Enrichr library MGI Mammalian Phenotype Level 4 2024
Set type: genes associated with a phenotype
Resource: http://www.informatics.jax.org/

Genes (24):
- Atm (ataxia telangiectasia mutated)
- Atp6v1b2 (ATPase, H+ transporting, lysosomal V1 subunit B2)
- Calu (calumenin)
- Ccr7 (C-C motif chemokine receptor 7)
- Coro1a (coronin, actin binding protein 1A)
- Dach2 (dachshund family transcription factor 2)
- Eef1a2 (eukaryotic translation elongation factor 1 alpha 2)
- Flt3 (FMS-like tyrosine kinase 3)
- Ighm (immunoglobulin heavy constant mu)
- Il15 (interleukin 15)
- Il2rg (interleukin 2 receptor, gamma chain)
- Il7 (interleukin 7)
- Itgal (integrin alpha L)
- Jak3 (Janus kinase 3)
- Kmt2e (lysine (K)-specific methyltransferase 2E)
- Nlk (nemo like kinase)
- Pik3cd (phosphatidylinositol-4,5-bisphosphate 3-kinase catalytic subunit delta)
- Prkdc (protein kinase, DNA activated, catalytic polypeptide)
- Rag2 (recombination activating gene 2)
- Satb1 (special AT-rich sequence binding protein 1)
- Tekt1 (tektin 1)
- THUMPD3-AS1
- Xrcc6 (X-ray repair cross complementing 6)
- Zap70 (zeta-chain (TCR) associated protein kinase)
